GO term: spliceosomal complex assembly
Species: Drosophila melanogaster
Database: Gene Ontology annotations
Description: The aggregation, arrangement and bonding together of a spliceosomal complex, a ribonucleoprotein apparatus that catalyzes nuclear mRNA splicing via transesterification reactions.
Identifier: GO:0000245
Parent terms: is a protein-RNA complex assembly; part of mRNA splicing, via spliceosome
Child terms with annotated genes: mRNA branch site recognition (7); mRNA splice site recognition (20); U2-type prespliceosome assembly (2)
Aspect: biological process
Evidence codes: IBA biological aspect of ancestor; IEA electronic annotation; ISS sequence or structural similarity; NAS non-traceable author statement

Genes annotated directly (5):
- Gem2 (Gemin 2): involved in, IEA
- CG3294 (uncharacterized protein): involved in, ISS
- Sf3b1 (Splicing factor 3b subunit 1): involved in, IEA; IBA
- Usp39 (Ubiquitin specific protease 39): involved in, IEA; IBA
- tra2 (transformer 2): involved in, NAS PMID:10648226

Genes annotated directly: involved in, IBA (6):
CG8565, crn, LS2, SRPK, Srpk79D, U2af50

Further genes annotated to more specific terms (29):
snRNA:U2:38ABb, Secp43, snRNP-U1-C, snRNA:U2:38ABa, snRNA:U12, snRNA:U6atac, snRNA:U2:34ABc, CG3198, snRNA:U2:14B, hfp, su(w[a]), snRNA:U1:95Cb, Prp39, barc, snRNA:U1:95Cc, bru1, bru3, snRNA:U1:82Eb, snRNA:U11, snRNA:U4atac, Sf3a2, CG7564, CG9667, snRNA:U2:34ABb, snRNA:U1:21D,
Slu7, snRNA:U2:34ABa, bru2, snRNA:U1:95Ca
